# positive regulation of cell activation

Organism: Homo sapiens
Source: miEAA, miRPathDB GO Biological process mature

microRNAs (34):
hsa-let-7g-3p, hsa-miR-125a-5p, hsa-miR-126-3p, hsa-miR-133a-3p, hsa-miR-133b, hsa-miR-135a-5p, hsa-miR-145-5p, hsa-miR-146a-5p, hsa-miR-146b-5p, hsa-miR-155-5p, hsa-miR-184, hsa-miR-187-3p, hsa-miR-200b-3p, hsa-miR-200c-3p, hsa-miR-205-5p, hsa-miR-21-5p, hsa-miR-214-3p, hsa-miR-22-3p, hsa-miR-223-3p, hsa-miR-224-5p, hsa-miR-29b-3p, hsa-miR-320c, hsa-miR-34a-5p, hsa-miR-34b-5p, hsa-miR-34c-5p,
hsa-miR-429, hsa-miR-451a, hsa-miR-4670-5p, hsa-miR-503-3p, hsa-miR-582-5p, hsa-miR-618, hsa-miR-625-3p, hsa-miR-630, hsa-miR-9-5p
